Organism: Schizosaccharomyces pombe
Source: Gene Ontology annotations
Aspect: cellular component
Evidence codes: IDA direct assay

Genes annotated directly (3):
- ase1: is active in, IDA (existence overlaps mitotic anaphase B) PMID:15689489
- cut7: is active in, IDA (existence overlaps meiosis I cell cycle phase) PMID:32327557
- klp2: is active in, IDA (existence overlaps meiosis I cell cycle phase) PMID:32327557

Further genes annotated to more specific terms (3):
ask1, dis1, dam1

GO term: polar microtubule
Any of the spindle microtubules that come from each pole and overlap at the spindle midzone. This interdigitating structure consisting of antiparallel microtubules is responsible for pushing the poles of the spindle apart.
Identifier: GO:0005827
Synonyms: pole-to-pole microtubule
Parent terms: is a spindle microtubule; part of spindle pole
Child terms with annotated genes: mitotic spindle polar microtubule (4)
